# Hereditary sensory and autonomic neuropathy 3

Organism: Homo sapiens
Source: Enrichr library Rare Diseases AutoRIF Gene Lists
Set type: genes associated with a disease
Resource: https://amp.pharm.mssm.edu/geneshot/

Genes (111):
- AAAS (aladin WD repeat nucleoporin)
- ACO2 (aconitase 2)
- ACTL7A (actin like 7A)
- ACTL7B (actin like 7B)
- ADRA2A (adrenoceptor alpha 2A)
- AIRE (autoimmune regulator)
- ALB (albumin)
- BDNF (brain derived neurotrophic factor)
- BLM (BLM RecQ like helicase)
- BOLL (boule RNA binding protein)
- C2 (complement C2)
- C3 (complement C3)
- C5 (complement C5)
- C6 (complement C6)
- CA2 (carbonic anhydrase 2)
- CARS1 (cysteinyl-tRNA synthetase 1)
- CASP3 (caspase 3)
- CAST (calpastatin)
- CFP (complement factor properdin)
- CHUK (component of inhibitor of nuclear factor kappa B kinase complex)
- CIT (citron rho-interacting serine/threonine kinase)
- CNTF (ciliary neurotrophic factor)
- CREB1 (cAMP responsive element binding protein 1)
- CRPPA (CDP-L-ribitol pyrophosphorylase A)
- CTNNAL1 (catenin alpha like 1)
- CTNS (cystinosin, lysosomal cystine transporter)
- CXCL14 (C-X-C motif chemokine ligand 14)
- CXCL8 (C-X-C motif chemokine ligand 8)
- DBH (dopamine beta-hydroxylase)
- DBT (dihydrolipoamide branched chain transacylase E2)
- DST (dystonin)
- EGFR (epidermal growth factor receptor)
- ELK1 (ETS transcription factor ELK1)
- ELP1 (elongator acetyltransferase complex subunit 1)
- ELP2 (elongator acetyltransferase complex subunit 2)
- ELP3 (elongator acetyltransferase complex subunit 3)
- ELP4 (elongator acetyltransferase complex subunit 4)
- ELP6 (elongator acetyltransferase complex subunit 6)
- ESR1 (estrogen receptor 1)
- FAP (fibroblast activation protein alpha)
- FOXD3 (forkhead box D3)
- FRRS1L (ferric chelate reductase 1 like)
- G6PD (glucose-6-phosphate dehydrogenase)
- GAN (gigaxonin)
- GBA1 (glucosylceramidase beta 1)
- GDNF (glial cell derived neurotrophic factor)
- GSS (glutathione synthetase)
- HAND2 (heart and neural crest derivatives expressed 2)
- HDAC6 (histone deacetylase 6)
- HNRNPA2B1 (heterogeneous nuclear ribonucleoprotein A2/B1)
- HP (haptoglobin)
- IKBKB (inhibitor of nuclear factor kappa B kinase subunit beta)
- IKBKE (inhibitor of nuclear factor kappa B kinase subunit epsilon)
- ITCH (itchy E3 ubiquitin protein ligase)
- KIT (KIT proto-oncogene, receptor tyrosine kinase)
- LIFR (LIF receptor subunit alpha)
- LRRK2 (leucine rich repeat kinase 2)
- MAL (mal, T cell differentiation protein (MAL blood group))
- MARS1 (methionyl-tRNA synthetase 1)
- MCOLN1 (mucolipin TRP cation channel 1)
- MMRN1 (multimerin 1)
- MSC (musculin)
- MYO5A (myosin VA)
- NAPB (NSF attachment protein beta)
- NGF (nerve growth factor)
- NGFR (nerve growth factor receptor)
- NMS (neuromedin S)
- NOVA1 (NOVA alternative splicing regulator 1)
- NPS (neuropeptide S)
- NTRK2 (neurotrophic receptor tyrosine kinase 2)
- PARK7 (Parkinsonism associated deglycase)
- PAX3 (paired box 3)
- PAX6 (paired box 6)
- PGD (phosphogluconate dehydrogenase)
- PINK1 (PTEN induced kinase 1)
- PMP22 (peripheral myelin protein 22)
- POMC (proopiomelanocortin)
- POMP (proteasome maturation protein)
- PRKN (parkin RBR E3 ubiquitin protein ligase)
- PRNP (prion protein (Kanno blood group))
- PTEN (phosphatase and tensin homolog)
- RAN (RAN, member RAS oncogene family)
- RBM24 (RNA binding motif protein 24)
- RIOX2 (ribosomal oxygenase 2)
- RUNX3 (RUNX family transcription factor 3)
- SCD (stearoyl-CoA desaturase)
- SF3B1 (splicing factor 3b subunit 1)
- SMN1 (survival of motor neuron 1, telomeric)
- SMN2 (survival of motor neuron 2, centromeric)
- SNCA (synuclein alpha)
- SOX10 (SRY-box transcription factor 10)
- SOX9 (SRY-box transcription factor 9)
- SPR (sepiapterin reductase)
- SRSF3 (serine and arginine rich splicing factor 3)
- STIP1 (stress induced phosphoprotein 1)
- STMN2 (stathmin 2)
- STRADA (STE20 related adaptor alpha)
- TECPR2 (tectonin beta-propeller repeat containing 2)
- TMEM245 (transmembrane protein 245)
- TOR1A (torsin family 1 member A)
- TP53 (tumor protein p53)
- TPM3 (tropomyosin 3)
- TPR (translocated promoter region, nuclear basket protein)
- TPSAB1 (tryptase alpha/beta 1)
- TRPV1 (transient receptor potential cation channel subfamily V member 1)
- TTR (transthyretin)
- TUBA1A (tubulin alpha 1a)
- UBC (ubiquitin C)
- UNK (unk zinc finger)
- VDR (vitamin D receptor)
- VIP (vasoactive intestinal peptide)
